HOXB5 (homeobox B5)
Homo sapiens, ChEA3 tissue library, cervix

Content: genes co-expressed with the factor in samples of this tissue

Co-expressed genes (300):
FAM229A, PRRT1, ASIC3, CRYBB3, HOXD9, UCN, YJEFN3, FAM167B, TNNI3, CLK2, CCER2, PAQR6, SLC25A28, SMIM45, CDK18, ZMYM3, GCGR, HCN3, RGL3, LPAR2, TMEM94, ZNF692, HOXC4, GTF2H4, CTSZ,
DCST2, LGALS3BP, RP4-740C4.5, ALG3, TSEN54, CLSTN3, ANO8, ANKRD13B, MSTO2P, SYPL2, PARP3, FKBP10, BSG, RASSF1, RBP5, HOXB6, FAM131C, DNAAF3, RP11-261C10.7, VAMP1, P4HB, CHAD, UNC5CL, SNORC, DPAGT1,
RP13-104F24.3, CA11, HOXC11, AGER, MOGS, CCNO, ULK3, HOXC6, ATP2A1, CNNM3, UBE2O, SCARB1, LPCAT3, NLGN2, STRCP1, ENTPD2, CD70, SEMA3B, INO80E, TLE6, TMEM37, CPT1B, CLDND2, DNMT3B, SLC29A1,
RP5-875O13.7, NPRL2, HSD17B1P1, POMGNT1, CBX2, DRC4, PIGS, CRELD1, C6orf136, AKAP1, LPCAT4, GDI1, P2RX5, TNFSF9, MEF2B, AKAP17A, PSEN2, IGSF8, MDC1, PODXL2, HSF4, COASY, DHRS11, ABCA2, EPOR,
ATN1, SIGMAR1, AC090945.1, ATP6AP1, NXPH4, SLC39A7, TAFAZZIN, DGKD, RNF44, FBXO41, CNTROB, ACADVL, KIF18B, PPOX, KAT2A, ANKRD23, IRF3, RP11-430K21.2, ADCY6, METAP1D, MMP15, ZNF76, VKORC1, SH3GL1P3, AGAP14P,
USP21, REPIN1, TRIM65, DHRS13, ECEL1, INPP5J, SETD1A, L1CAM, FTLP12, HAPLN2, ADAMTSL5, HYAL1, KCNN4, DAZAP1, TAS2R5, CTD-2587H24.4, KDELR1, UNC119, ZGLP1, IQSEC2, FAM220CP, MCIDAS, GPR108, SLC5A6, PPT2-EGFL8,
TMEM214, NR1H3, RAB17, CDPF1, NAA80, IP6K2, CHKB-CPT1B, PELP1, KRTAP5-1, CXXC1, AKR7A3, NPR1, FBXL16, AC000095.9, KRI1, FHOD1, RP11-435I10.3, RP11-386M24.4, NOP2, MSH5-SAPCD1, NPY4R2, SOX12, CCDC137, TMEM9, TPCN1,
ADAM15, HHIPL2, RXRB, FRS3, SLC4A9, AUP1, FAM234A, MATCAP1, TFAP2A, SCAP, FOXN4, PRSS21, PRDM15, ARRB2, QRICH1, FGFR4, SLC3A2, LTBR, GPIHBP1, CDH24, FBN3, PLOD1, MBOAT7, RNPS1, ADM5,
GOLGA8G, NFRKB, ACSF2, CELSR2, NPY4R, RP11-5A19.5, NPTX1, CLDN9, ATG4B, ADORA1, FAM193B, TJAP1, GSTT2B, RTN2, KMT5C, PPT2, RP11-460N20.7, DNAJA3, TMEM147, RSAD1, CTSA, DLX4, G6PC3, HMGXB3, VN1R51P,
ALG1L6P, ATG9A, RP11-381E24.1, PPIB, KCNQ4, ATXN7L2, MLF2, SLC45A3, RAP1GAP, UNK, C1QTNF6, PABIR2, USP35, RP13-128O4.3, WNT6, CNN2P9, ESRP2, ATP13A1, DUSP5P1, AC013268.3, ENTREP3, MNX1, SIRT3, TSSK3, CBS,
PLPPR2, CC2D1A, ZNF384, TMPRSS5, PLOD3, CKMT1B, CDK5RAP3, ASLP1, ABHD14B, LAMA1, ICAM5, CRTC2, CYP2D7, ABCC2, PDXP, CDCA3, PRICKLE3, THOP1, ROGDI, P2RX6P, OTOF, SCRN2, METTL26, SAMD10, TRAP1,
BAZ2A, AGPAT1, GDPD3, NAXD, TLE2, TMEM63B, POFUT2, LENG8, ATAT1, ACO2, ORAI1, S1PR5, TMEM187, RASD2, SARS2, GRIN2D, PEMT, LDB1, STRA13, PRKCSH, RP11-156P1.2, SLC7A5, PEX5, ZFYVE19, MST1R
